693228-63-6
Homo sapiens, DSigDB

Evidence: ChEMBL activity

Targets (6):
- AURKA (aurora kinase A)
- AURKB (aurora kinase B)
- CYP2C19 (cytochrome P450 family 2 subfamily C member 19)
- CYP2C9 (cytochrome P450 family 2 subfamily C member 9)
- CYP2D6 (cytochrome P450 family 2 subfamily D member 6 (gene/pseudogene))
- CYP3A4 (cytochrome P450 family 3 subfamily A member 4)
